RNA polymerase II promoter clearance
Macaca mulatta, Gene Ontology annotations

A process that mediates the transition from the initiation to the elongation phases of transcription by RNA polymerase II, generally including a conformational change from the initiation conformation to the elongation conformation. Promoter clearance often involves breaking contact with transcription factors involved only in the initiation phase and making contacts with elongation specific factors.

Identifier: GO:0001111
Synonyms: promoter clearance from RNA polymerase II promoter; promoter escape from RNA polymerase II promoter; promoter-paused RNA polymerase II release
Parent terms: is a promoter clearance during DNA-templated transcription; part of transcription by RNA polymerase II
Aspect: biological process
Evidence codes: IEA electronic annotation; ISS sequence or structural similarity

Genes annotated directly (1):
- PPP1R10 (protein phosphatase 1 regulatory subunit 10): involved in, IEA; ISS

Genes annotated directly: involved in, IEA (7):
- CDK11 (cyclin dependent kinase 11)
- PPP1CA (protein phosphatase 1 catalytic subunit alpha)
- RPRD1A (regulation of nuclear pre-mRNA domain containing 1A)
- RPRD1B (regulation of nuclear pre-mRNA domain containing 1B)
- SUB1 (SUB1 regulator of transcription)
- TOX4 (TOX high mobility group box family member 4)
- WDR82 (WD repeat domain 82)
